# positive regulation of stress-activated MAPK cascade

Organism: Saccharomyces cerevisiae S288C
Source: Gene Ontology annotations
Aspect: biological process
Evidence codes: IMP mutant phenotype

Any process that activates or increases the frequency, rate or extent of signal transduction mediated by the stress-activated MAPK cascade.

Genes annotated directly (3):
- SNT1 (Snt1p): involved in, IMP PMID:18487345
- SIF2 (Sif2p): involved in, IMP PMID:18487345
- HOS2 (histone deacetylase HOS2): involved in, IMP PMID:18487345

Further genes annotated to more specific terms (1):
MID2

Identifier: GO:0032874
Synonyms: positive regulation of p38 MAPK signaling; positive regulation of p38 MAPK signalling; positive regulation of stress-activated MAPK signaling pathway; positive regulation of stress-activated MAPK signalling pathway; positive regulation of stress-activated MAPKKK cascade; positive regulation of stress-activated MAPKKK signaling pathway
Parent terms: is a regulation of stress-activated MAPK cascade; is a positive regulation of MAPK cascade; is a positive regulation of stress-activated protein kinase signaling cascade
Regulates: positively regulates stress-activated MAPK cascade
Child terms with annotated genes: positive regulation of cell integrity MAPK cascade (1)
